microRNA set: UGAAUUU
Species: Arabidopsis thaliana
Database: miEAA, miRBase Seed family mature

microRNAs (1):
ath-miR865-5p
